Gene set: GOBP_REGULATION_OF_CELLULAR_RESPONSE_TO_TRANSFORMING_GROWTH_FACTOR_BETA_STIMULUS
Species: Homo sapiens
Database: MSigDB 2026.2.Hs, GO biological process
Description: regulation of cellular response to transforming growth factor beta stimulus
Exact source: GO:1903844

Members (167):
SPRY2, IL4, ASPN, SMAD2, SNW1, MIR142, NKX2-1, CIDEA, MIR98, RBBP7, MIR17, CDH3, ENG, PEG10, MIR29B1, MIR424, CILP, SMURF1, GOT1, USP15, VASN, LATS1, MIR199A1, PPARA, MIR106A,
SAP30, FOLR1, BMP2, STUB1, FKBP1A, SIRT1, MIR9-1, ZBTB7A, CITED2, CDKN2B, SMAD6, CDKN1C, PBLD, SDCBP, MIR181A2, ZNF451, LDLRAD4, ITGA3, MIR27B, BRMS1L, SIN3A, MIR497, IL17F, VEPH1, HTRA4,
OVOL2, MIR323A, XBP1, MIR204, CITED1, PRDM16, SNX25, ADAM17, CREBBP, SAP130, FAM89B, SPRED1, SMAD7, ZNF703, MIR145, MIRLET7G, MIR19B1, EID2, ZEB2, SNX6, FLCN, TWSG1, SUDS3, EMILIN1, GIPC1,
DAND5, OGT, INTS9, TRIM33, HSP90AB1, TGFB1I1, PPM1A, FERMT1, MIR21, DKK3, MIR140, ING2, HIPK2, SMAD4, SAP30L, ARID4B, HDAC1, PALS1, GLG1, SOX11, WFIKKN2, MIR373, ARID4A, WFIKKN1, FBN2,
MIR302B, MIR30B, RNF111, LEMD3, CD109, TSC22D1, BRMS1, NRROS, MIR498, STK11, MIR20A, THBS1, SPRED3, LTBP4, ING1, MIR361, GDF15, PDPK1, DLX1, SKIL, MTMR4, MIR342, PMEPA1, PPARG, TGFBR3L,
MIR18A, CEP128, TGFBR3, HTRA3, EP300, MYOCD, STRAP, SPRED2, TET1, MIR372, BCL9L, MIRLET7F1, LRRC32, MIRLET7B, MIR376C, ADAMTSL2, SMURF2, MEN1, SKI, SPRY1, SKOR2, ADISSP, MIR490, MIRLET7A1, RBBP4,
HSPA1A, NREP, SINHCAF, MIR93, SLC2A10, HDAC2, PIN1, LRG1, MIR101-1, MIR15B, CFLAR, BAMBI, FBN1, LATS2, IL17RD, MIR19A, MIR520C
